Set: cardiac muscle hypertrophy
Species: Homo sapiens
Database: Harmonizome dataset GO Biological Process Annotations 2025
Description: The enlargement or overgrowth of all or part of the heart muscle due to an increase in size of cardiac muscle cells without cell division. (Gene Ontology, GO_0003300)
Link: http://amigo.geneontology.org/amigo/term/GO:0003300
Set type: biological process
Association: gene-biological process associations from curated gene annotations
Measurement: association by literature curation

Genes (8):
CAMTA2, CSRP3, HDAC4, HTR2B, INPP5F, RYR2, TCAP, TTR
